GO term: gamma-tubulin small complex
Species: Schizosaccharomyces pombe
Database: Gene Ontology annotations
Description: A complex usually comprising two gamma-tubulin molecules and two conserved non-tubulin proteins. Some gamma-tubulin small complexes are thought to be the repeating unit making up the core of the gamma-tubulin ring complex.
Identifier: GO:0008275
Synonyms: gammaTuSC
Parent terms: is a gamma-tubulin complex
Aspect: cellular component
Evidence codes: IDA direct assay; IPI physical interaction

Genes annotated directly (4):
- mzt1 (putative mitotic spindle organizing protein Mzt1): part of, IDA PMID:23885124; IPI with alp6 (existence overlaps meiotic cell cycle phase) PMID:24006493; IPI with alp6 (existence overlaps mitotic cell cycle phase) PMID:24006493
- gtb1 (gamma-tubulin): part of, IDA PMID:24006493
- alp6 (gamma tubulin complex GCP3 subunit Alp6): part of, IDA PMID:24006493
- alp4 (gamma tubulin complex GCP2 subunit Alp4): part of, IDA PMID:24006493
